microRNA set: smooth muscle cell migration
Species: Mus musculus
Database: miEAA, miRPathDB GO Biological process mature

microRNAs (1):
mmu-miR-2861
